Organism: Homo sapiens
Source: miEAA, NPInter mature

microRNAs (40):
- hsa-miR-455-3p
- hsa-miR-125a-3p
- hsa-miR-374a-3p
- hsa-miR-181b-5p
- hsa-miR-552-3p
- hsa-miR-379-3p
- hsa-miR-20a-3p
- hsa-miR-641
- hsa-miR-181c-3p
- hsa-miR-3175
- hsa-miR-1289
- hsa-miR-3119
- hsa-miR-486-3p
- hsa-miR-106b-3p
- hsa-miR-93-3p
- hsa-miR-526b-3p
- hsa-miR-664a-3p
- hsa-miR-4310
- hsa-miR-579-3p
- hsa-miR-20b-3p
- hsa-miR-181a-3p
- hsa-miR-1324
- hsa-miR-411-3p
- hsa-miR-587
- hsa-miR-510-5p
- hsa-miR-4262
- hsa-miR-106a-3p
- hsa-miR-181d-5p
- hsa-miR-30c-2-3p
- hsa-miR-543
- hsa-miR-764
- hsa-miR-3166
- hsa-miR-18b-3p
- hsa-miR-17-3p
- hsa-miR-519d-3p
- hsa-miR-30c-1-3p
- hsa-miR-298
- hsa-miR-517b-3p
- hsa-miR-580-3p
- hsa-miR-380-3p

microRNA set: COQ2
